polyprenol catabolic process
Aspergillus nidulans FGSC A4, Gene Ontology annotations

The chemical reactions and pathways resulting in the breakdown of polyprenols, prenols with more than 4 isoprenoid residues, which may be all-trans, or a mixture of cis and trans.

Identifier: GO:0016095
Synonyms: polyprenol breakdown; polyprenol catabolism; polyprenol degradation
Parent terms: is a isoprenoid catabolic process; is a polyprenol metabolic process; is a alcohol catabolic process
Aspect: biological process
Evidence codes: IEA electronic annotation

Genes annotated directly (1):
- ANIA_04071 (putative 3-oxo-5-alpha-steroid 4-dehydrogenase): involved in, IEA
